Organism: Homo sapiens
Source: Human Phenotype Ontology gene annotations

Genes with this phenotype in their diseases (7):
- PEX10 (peroxisomal biogenesis factor 10): Autosomal recessive ataxia due to PEX10 deficiency (ORPHA:247815, occasional)
- FMR1 (fragile X messenger ribonucleoprotein 1): fragile X syndrome (OMIM:300624)
- GPR88 (G protein-coupled receptor 88): chorea, childhood-onset, with psychomotor retardation (OMIM:616939)
- GAMT (guanidinoacetate N-methyltransferase): Guanidinoacetate methyltransferase deficiency (ORPHA:382, occasional)
- NAA10 (N-alpha-acetyltransferase 10, NatA catalytic subunit): Ogden syndrome (ORPHA:276432, occasional)
- PRNP (prion protein (Kanno blood group)): Huntington disease-like 1 (ORPHA:157941, occasional)
- CACNA1A (calcium voltage-gated channel subunit alpha1 A): Benign paroxysmal torticollis of infancy (ORPHA:71518, frequent)

Further genes annotated to more specific terms (44):
- AARS1 (alanyl-tRNA synthetase 1)
- ALS2 (alsin Rho guanine nucleotide exchange factor ALS2)
- ATP13A2 (ATPase cation transporting 13A2)
- CACNA1H (calcium voltage-gated channel subunit alpha1 H)
- DLAT (dihydrolipoamide S-acetyltransferase)
- EIF2AK2 (eukaryotic translation initiation factor 2 alpha kinase 2)
- ERLIN1 (ER lipid raft associated 1)
- FUS (FUS DNA/RNA binding protein)
- GABRA1 (gamma-aminobutyric acid type A receptor subunit alpha1)
- GABRB3 (gamma-aminobutyric acid type A receptor subunit beta3)
- GABRG2 (gamma-aminobutyric acid type A receptor subunit gamma2)
- GJC2 (gap junction protein gamma 2)
- GNE (glucosamine (UDP-N-acetyl)-2-epimerase/N-acetylmannosamine kinase)
- HIBCH (3-hydroxyisobutyryl-CoA hydrolase)
- HSPD1 (heat shock protein family D (Hsp60) member 1)
- JRK (Jrk helix-turn-helix protein)
- KARS1 (lysyl-tRNA synthetase 1)
- KIF1C (kinesin family member 1C)
- LAMA1 (laminin subunit alpha 1)
- LMNB1 (lamin B1)
- MAPT (microtubule associated protein tau)
- NKX6-2 (NK6 homeobox 2)
- PI4KA (phosphatidylinositol 4-kinase alpha)
- PIGA (phosphatidylinositol glycan anchor biosynthesis class A)
- PIGT (phosphatidylinositol glycan anchor biosynthesis class T)
- PLP1 (proteolipid protein 1)
- POLR1A (RNA polymerase I subunit A)
- RNU12 (RNA, U12 small nuclear)
- SIGMAR1 (sigma receptor chaperone 1)
- SKOR2 (SKI family transcriptional corepressor 2)
- SORD (sorbitol dehydrogenase)
- SPG11 (SPG11 vesicle trafficking associated, spatacsin)
- SPTBN1 (spectrin beta, non-erythrocytic 1)
- SPTLC1 (serine palmitoyltransferase long chain base subunit 1)
- SPTLC2 (serine palmitoyltransferase long chain base subunit 2)
- SYNE1 (spectrin repeat containing nuclear envelope protein 1)
- TARDBP (TAR DNA binding protein)
- TMEM63A (transmembrane protein 63A)
- TRMT2B (tRNA methyltransferase 2B)
- TTPA (alpha tocopherol transfer protein)
- UBQLN2 (ubiquilin 2)
- UCHL1 (ubiquitin C-terminal hydrolase L1)
- VAMP1 (vesicle associated membrane protein 1)
- VPS13A (vacuolar protein sorting 13 homolog A)

Phenotype: Abnormal head movements
Identifier: HP:0002457
Parent terms: is a Abnormality of movement
Child terms with annotated genes: Head titubation (35); Jerky head movements (10)
